PC(18:4(6Z,9Z,12Z,15Z)/24:1(15Z))
Homo sapiens, Harmonizome dataset HMDB Metabolites of Enzymes

Link: http://www.hmdb.ca/metabolites/HMDB08257
Set type: metabolite
Association: protein-metabolite associations by manual literature curation
Measurement: association by literature curation

Genes (77):
ABCB4, APOA5, ARFGAP1, ATP10A, ATP10B, ATP10D, ATP11A, ATP11B, ATP11C, ATP8A1, ATP8A2, ATP8B1, ATP8B2, ATP8B3, ATP8B4, ATP9A, BDH1, CEPT1, CHKA, CHPT1, CLC, LCAT, LPCAT1, LPCAT2, LPCAT3,
LRAT, LYPLA1, LYPLA2, MOGAT2, PCTP, PCYT1A, PCYT1B, PEBP1, PEBP4, PEMT, PITPNA, PITPNB, PITPNM1, PITPNM2, PITPNM3, PLA2G10, PLA2G12A, PLA2G12B, PLA2G15, PLA2G1B, PLA2G2A, PLA2G2C, PLA2G2D, PLA2G2E, PLA2G2F,
PLA2G3, PLA2G4A, PLA2G4B, PLA2G4C, PLA2G4D, PLA2G4E, PLA2G4F, PLA2G5, PLA2G6, PLB1, PLCD3, PLD1, PLD2, PLD3, PLD4, PLD6, PLSCR1, PLSCR2, PLSCR3, PLSCR4, PLSCR5, PLTP, PNPLA6, PTDSS1, SCGB1A1,
SGMS1, SGMS2
